Organism: Homo sapiens
Source: DGIdb

Targets (4):
- NR3C1 (nuclear receptor subfamily 3 group C member 1): agonist; ChEMBL, TdgClinicalTrial
- AR (androgen receptor): DTC
- NFE2L2 (NFE2 like bZIP transcription factor 2): DTC
- ANXA1 (annexin A1): TEND

Compound: PREDNICARBATE
